Organism: Caenorhabditis elegans
Source: WormEnrichr library Phenotypes WormBase 2018
Set type: genes associated with a phenotype

Genes (28):
- egl-33
- egl-23 (Potassium channel domain-containing protein)
- paqr-2 (Adiponectin receptor protein)
- egl-2 (Potassium voltage-gated channel protein eag)
- unc-59 (Septin)
- egl-30 (Guanine nucleotide-binding protein subunit alpha)
- sdc-1 (C2H2-type domain-containing protein;Zinc finger protein sdc-1)
- bath-42 (BTB and MATH domain-containing protein 42)
- egl-13 (HMG box domain-containing protein;Transcription factor egl-13)
- egl-15 (Myoblast growth factor receptor egl-15;receptor protein-tyrosine kinase)
- unc-53 (Adapter protein unc-53;Calponin-homology (CH) domain-containing protein)
- lin-7 (Protein lin-7 homolog)
- egl-36 (Potassium voltage-gated channel protein egl-36)
- egl-31
- tax-6 (Serine/threonine-protein phosphatase 2B catalytic subunit)
- unc-86 (Transcription factor unc-86)
- ser-1 (G-protein coupled receptors family 1 profile domain-containing protein)
- egl-24
- unc-85 (putative histone chaperone asf-1)
- lin-29 (C2H2-type domain-containing protein;Zinc finger transcription factor lin-29)
- unc-54 (Myosin-4)
- cnb-1 (EF-hand domain-containing protein;Protein phosphatase 2B regulatory subunit cnb-1)
- egl-38 (Paired box protein 5 homolog)
- egl-1 (Programmed cell death activator egl-1)
- egl-17 (uncharacterized protein)
- egl-5 (Homeobox protein egl-5)
- egl-26 (Egg-laying defective protein 26)
- cnp-3 (Calcineurin-interacting protein 3)

Set: egg laying levamisole resistant WBPhenotype:0001339
